Relations of Homo sapiens TANGO2 in MSigDB transcription factor motif sets, through Pathway Commons

TANGO2 has its expression controlled by MAFG; NFE2L1.